Organism: Mus musculus
Source: CellMarker 2.0
Tissue: Germinal center
Condition: normal

Marker genes (11):
- Bach2 (BTB and CNC homology, basic leucine zipper transcription factor 2): experiment (PMID 33010224)
- Bcl2 (B cell leukemia/lymphoma 2): experiment (PMID 33010224)
- Ccr6 (C-C motif chemokine receptor 6): experiment (PMID 33010224)
- Cd38 (CD38 antigen): experiment (PMID 33010224)
- Cd80 (CD80 antigen): experiment (PMID 33010224)
- Gpr183 (G protein-coupled receptor 183): experiment (PMID 33010224)
- Il9r (interleukin 9 receptor): experiment (PMID 33010224)
- Klf2 (Kruppel-like transcription factor 2 (lung)): experiment (PMID 33010224)
- S1pr1 (sphingosine-1-phosphate receptor 1): experiment (PMID 33010224)
- Zbtb32 (zinc finger and BTB domain containing 32): experiment (PMID 33010224)
- Zeb2 (zinc finger E-box binding homeobox 2): experiment (PMID 33010224)

Cell type: Memory B cell, Germinal center
Cell Ontology: CL:0000787
Papers: Affinity-Restricted Memory B Cells Dominate Recall Responses to Heterologous Flaviviruses. Immunity 2020 (PMID 33010224)
